Hypertension MP:0000231
Mus musculus, Enrichr library MGI Mammalian Phenotype Level 4 2024

Set type: genes associated with a phenotype
Resource: http://www.informatics.jax.org/

Genes (45):
Abcc9 Ace2 Acvrl1 Add2 Agxt2 Asb4 Cacna1b Chga Comt Corin Crhr2 Cth Cul3 CYP4A11 Drd5 Eln Fkbp1b Fstl3 Gata5 Hras Hsd11b2 Irs1 Kcnj8 Kcnk6 Kras
Map3k15 Nedd4l Nos3 Nppa Npr1 P2rx1 Pdc Pnmt Pparg Prkg1 Slc12a6 Slc2a4 Slc6a18 Tal1 Tlr5 Vav2 Vav3 Vdr Vgf Wnk4
